Small hand
Homo sapiens, Human Phenotype Ontology gene annotations

Disproportionately small hand.

Identifier: HP:0200055
Synonyms: Disproportionately small hands
Parent terms: is a Aplasia/hypoplasia involving bones of the hand

Genes with this phenotype in their diseases (132):
- ACBD6 (acyl-CoA binding domain containing 6): neurodevelopmental disorder with progressive movement abnormalities (OMIM:620785, 1/45)
- ADNP (activity dependent neuroprotector homeobox): ADNP-related multiple congenital anomalies - intellectual disability - autism spectrum disorder (OMIM:615873)
- AFF4 (ALF transcription elongation factor 4): Cognitive impairment-coarse facies-heart defects-obesity-pulmonary involvement-short stature-skeletal dysplasia syndrome (ORPHA:444077, occasional)
- AHDC1 (AT-hook DNA binding motif containing 1): AHDC1-related intellectual disability - obstructive sleep apnea - mild dysmorphism syndrome (OMIM:615829, 2/4)
- ALG13 (ALG13 UDP-N-acetylglucosaminyltransferase subunit): developmental and epileptic encephalopathy, 36 (OMIM:300884, 1/1)
- ARID2 (AT-rich interaction domain 2): Coffin-Siris syndrome 6 (OMIM:617808, 1/1)
- ATXN7L3 (ataxin 7 like 3): Harel-Tora neurodevelopmental syndrome (OMIM:621377, 1/1)
- BPTF (bromodomain PHD finger transcription factor): neurodevelopmental disorder with dysmorphic facies and distal limb anomalies (OMIM:617755, 1/10)
- BRD4 (bromodomain containing 4): Cornelia de Lange syndrome (ORPHA:199, very frequent)
- CACNA2D1 (calcium voltage-gated channel auxiliary subunit alpha2delta 1): developmental and epileptic encephalopathy 110 (OMIM:620149, 1/2)
- CANT1 (calcium activated nucleotidase 1): Desbuquois syndrome (ORPHA:1425, frequent)
- CCBE1 (collagen and calcium binding EGF domains 1): Hennekam lymphangiectasia-lymphedema syndrome 1 (OMIM:235510)
- CDK10 (cyclin dependent kinase 10): Al Kaissi syndrome (OMIM:617694, 8/9)
- CDKL5 (cyclin dependent kinase like 5): Atypical Rett syndrome (ORPHA:3095, frequent); developmental and epileptic encephalopathy, 2 (OMIM:300672, 1/5)
- CENPE (centromere protein E): microcephaly 13, primary, autosomal recessive (OMIM:616051, 2/2)
- CHD6 (chromodomain helicase DNA binding protein 6): Hallermann-Streiff syndrome (ORPHA:2108, occasional)
- CHUK (component of inhibitor of nuclear factor kappa B kinase complex): Bartsocas-Papas syndrome 2 (OMIM:619339, 1/1)
- CNOT3 (CCR4-NOT transcription complex subunit 3): intellectual developmental disorder with speech delay, autism, and dysmorphic facies (OMIM:618672, 2/16)
- COG1 (component of oligomeric golgi complex 1): COG1-congenital disorder of glycosylation (OMIM:611209, 1/1)
- COG4 (component of oligomeric golgi complex 4): Microcephalic osteodysplastic dysplasia, Saul-Wilson type (ORPHA:85172, very frequent)
- COL11A1 (collagen type XI alpha 1 chain): fibrochondrogenesis 1 (OMIM:228520)
- COL3A1 (collagen type III alpha 1 chain): Acrogeria (ORPHA:2500, frequent)
- CRELD1 (CRELD disulfide isomerase 1): Jeffries-Lakhani neurodevelopmental syndrome (OMIM:620771, 2/18)
- CSGALNACT1 (chondroitin sulfate N-acetylgalactosaminyltransferase 1): Desbuquois syndrome (ORPHA:1425, frequent)
- CTCF (CCCTC-binding factor): CTCF-related neurodevelopmental disorder (OMIM:615502, 1/46)
- CTNNB1 (catenin beta 1): Acrofacial dysostosis, Weyers type (ORPHA:952, frequent)
- CTNND2 (catenin delta 2): Monosomy 5p syndrome (ORPHA:281, frequent)
- CTSK (cathepsin K): Pycnodysostosis (ORPHA:763, frequent)
- CUL4B (cullin 4B): intellectual developmental disorder, X-linked, syndromic, Cabezas type (OMIM:300354); X-linked intellectual disability, Cabezas type (ORPHA:85293, very frequent)
- DLK1 (delta like non-canonical Notch ligand 1): Temple syndrome due to paternal 14q32.2 hypomethylation (ORPHA:254531, very frequent); Temple syndrome due to paternal 14q32.2 microdeletion (ORPHA:254525, very frequent); Temple syndrome due to maternal uniparental disomy of chromosome 14 (ORPHA:96184, very frequent)
- DPH1 (diphthamide biosynthesis 1): Craniofacial dysplasia-short stature-ectodermal anomalies-intellectual disability syndrome (ORPHA:459061, occasional)
- DPH2 (diphthamide biosynthesis 2): Craniofacial dysplasia-short stature-ectodermal anomalies-intellectual disability syndrome (ORPHA:459061, occasional)
- DPM1 (dolichyl-phosphate mannosyltransferase subunit 1, catalytic): congenital disorder of glycosylation type 1E (OMIM:608799)
- DVL1 (dishevelled segment polarity protein 1): autosomal dominant Robinow syndrome 1 (OMIM:180700)
- EIF4A2 (eukaryotic translation initiation factor 4A2): neurodevelopmental disorder with hypotonia and speech delay, with or without seizures (OMIM:620455, 1/1)
- EVC (EvC ciliary complex subunit 1): Acrofacial dysostosis, Weyers type (ORPHA:952, frequent)
- EVC2 (EvC ciliary complex subunit 2): Acrofacial dysostosis, Weyers type (ORPHA:952, frequent)
- FAM50A (family with sequence similarity 50 member A): Armfield syndrome (OMIM:300261)
- FBN1 (fibrillin 1): Acromicric dysplasia (ORPHA:969, very frequent)
- FBXO11 (F-box protein 11): intellectual developmental disorder with dysmorphic facies and behavioral abnormalities (OMIM:618089, 2/20)
- FBXO28 (F-box protein 28): developmental and epileptic encephalopathy 100 (OMIM:619777, 1/1)
- FGD1 (FYVE, RhoGEF and PH domain containing 1): Aarskog-Scott syndrome (ORPHA:915, very frequent)
- FGFR2 (fibroblast growth factor receptor 2): Pfeiffer syndrome type 3 (ORPHA:93260, frequent); Pfeiffer syndrome type 2 (ORPHA:93259, frequent)
- FMR1 (fragile X messenger ribonucleoprotein 1): Xq27.3q28 duplication syndrome (ORPHA:261483, very frequent)
- GABBR2 (gamma-aminobutyric acid type B receptor subunit 2): Atypical Rett syndrome (ORPHA:3095, frequent); neurodevelopmental disorder with poor language and loss of hand skills (OMIM:617903)
- GALNT2 (polypeptide N-acetylgalactosaminyltransferase 2): congenital disorder of glycosylation, type iit (OMIM:618885)
- GJA1 (gap junction protein alpha 1): oculodentodigital dysplasia, autosomal recessive (OMIM:257850)
- HDAC4 (histone deacetylase 4): 2q37 microdeletion syndrome (ORPHA:1001, frequent)
- HDAC8 (histone deacetylase 8): Cornelia de Lange syndrome 5 (OMIM:300882, 6/10); Cornelia de Lange syndrome (ORPHA:199, very frequent); Wilson-Turner syndrome (ORPHA:3459, very frequent)
- HERC2 (HECT and RLD domain containing E3 ubiquitin protein ligase 2): Prader-Willi syndrome (OMIM:176270)
- HIVEP2 (HIVEP zinc finger 2): intellectual developmental disorder, autosomal dominant 43 (OMIM:616977, 1/6)
- HOXA13 (homeobox A13): hand-foot-genital syndrome (OMIM:140000, 1/1)
- HPGD (15-hydroxyprostaglandin dehydrogenase): Pachydermoperiostosis (ORPHA:2796, occasional)
- HTT (huntingtin): Lopes-Maciel-Rodan syndrome (OMIM:617435)
- HUWE1 (HECT, UBA and WWE domain containing E3 ubiquitin protein ligase 1): intellectual developmental disorder, X-linked, syndromic, Turner type (OMIM:309590)
- IGF1R (insulin like growth factor 1 receptor): growth delay due to insulin-like growth factor I resistance (OMIM:270450)
- IGF2 (insulin like growth factor 2): Silver-Russell syndrome 3 (OMIM:616489, 1/4)
- KCNJ2 (potassium inwardly rectifying channel subfamily J member 2): Andersen-Tawil syndrome (OMIM:170390, 2/2); Andersen-Tawil syndrome (ORPHA:37553, occasional)
- KCNJ5 (potassium inwardly rectifying channel subfamily J member 5): Andersen-Tawil syndrome (ORPHA:37553, occasional)
- KDM6A (lysine demethylase 6A): Kabuki syndrome (ORPHA:2322, occasional)
- KDM6B (lysine demethylase 6B): neurodevelopmental disorder with coarse facies and mild distal skeletal abnormalities (OMIM:618505, 1/1)
- KIF5C (kinesin family member 5C): complex cortical dysplasia with other brain malformations 2 (OMIM:615282, 1/1)
- KIFBP (kinesin family binding protein): Goldberg-Shprintzen syndrome (OMIM:609460)
- KMT2A (lysine methyltransferase 2A): Wiedemann-Steiner syndrome (OMIM:605130, 1/4)
- KMT2D (lysine methyltransferase 2D): Kabuki syndrome (ORPHA:2322, occasional)
- LAS1L (LAS1 like ribosome biogenesis factor): Wilson-Turner syndrome (ORPHA:3459, very frequent)
- LRRC7 (leucine rich repeat containing 7): autosomal dominant intellectual developmental disorder 77 (OMIM:621415, 1/1)
- LTBP3 (latent transforming growth factor beta binding protein 3): Acromicric dysplasia (ORPHA:969, very frequent)
- MAGEL2 (MAGE family member L2): Prader-Willi syndrome (OMIM:176270); Prader-Willi syndrome due to paternal deletion of 15q11q13 type 2 (ORPHA:177904, frequent); Prader-Willi syndrome due to paternal deletion of 15q11q13 type 1 (ORPHA:177901, frequent); 4 more
- MAU2 (MAU2 sister chromatid cohesion factor): Cornelia de Lange syndrome (ORPHA:199, very frequent); Cornelia de Lange syndrome 7 (OMIM:621570, 8/17)
- MCTP2 (multiple C2 and transmembrane domain containing 2): Distal deletion 15q syndrome (ORPHA:1596, frequent)
- MECP2 (methyl-CpG binding protein 2): Atypical Rett syndrome (ORPHA:3095, frequent); X-linked intellectual disability-psychosis-macroorchidism syndrome (OMIM:300055, 1/1)
- MEG3 (maternally expressed 3): Temple syndrome due to paternal 14q32.2 hypomethylation (ORPHA:254531, very frequent); Temple syndrome due to paternal 14q32.2 microdeletion (ORPHA:254525, very frequent); Temple syndrome due to maternal uniparental disomy of chromosome 14 (ORPHA:96184, very frequent)
- MIR140 (microRNA 140): spondyloepiphyseal dysplasia, nishimura type (OMIM:618618, 3/3)
- MKRN3 (makorin ring finger protein 3): Prader-Willi syndrome (OMIM:176270)
- MKRN3-AS1 (MKRN3 antisense RNA 1): Prader-Willi syndrome (OMIM:176270)
- MTFMT (mitochondrial methionyl-tRNA formyltransferase): combined oxidative phosphorylation defect type 15 (OMIM:614947, 1/3)
- NDC1 (NDC1 transmembrane nucleoporin): neurodevelopmental disorder with achalasia, polyneuropathy, and alacrima (OMIM:621328, 1/1)
- NDN (necdin, MAGE family member): Prader-Willi syndrome due to paternal deletion of 15q11q13 type 2 (ORPHA:177904, frequent); Prader-Willi syndrome due to paternal deletion of 15q11q13 type 1 (ORPHA:177901, frequent); Prader-Willi syndrome due to imprinting mutation (ORPHA:177910, frequent); 1 more
- NGLY1 (N-glycanase 1): congenital disorder of deglycosylation 1 (OMIM:615273, 4/5)
- NIPBL (NIPBL cohesin loading factor): Cornelia de Lange syndrome (ORPHA:199, very frequent); Cornelia de Lange syndrome 1 (OMIM:122470, 27/52)
- NPAP1 (nuclear pore associated protein 1): Prader-Willi syndrome (OMIM:176270)
- NTNG1 (netrin G1): Atypical Rett syndrome (ORPHA:3095, frequent)
- OCA2 (OCA2 melanosomal transmembrane protein): Prader-Willi syndrome due to paternal deletion of 15q11q13 type 2 (ORPHA:177904, frequent); Prader-Willi syndrome due to paternal deletion of 15q11q13 type 1 (ORPHA:177901, frequent); Prader-Willi syndrome due to maternal uniparental disomy of chromosome 15 (ORPHA:98754, frequent)
- ORC1 (origin recognition complex subunit 1): Meier-Gorlin syndrome 1 (OMIM:224690)
- PCGF2 (polycomb group ring finger 2): turnpenny-fry syndrome (OMIM:618371)
- PIGN (phosphatidylinositol glycan anchor biosynthesis class N): Multiple congenital anomalies-hypotonia-seizures syndrome (ORPHA:280633, frequent)
- POC1A (POC1 centriolar protein A): short stature-onychodysplasia-facial dysmorphism-hypotrichosis syndrome (OMIM:614813, 5/5)
- PPM1D (protein phosphatase, Mg2+/Mn2+ dependent 1D): intellectual developmental disorder with gastrointestinal difficulties and high pain threshold (OMIM:617450, 10/11)
- PRIM1 (DNA primase subunit 1): primordial dwarfism-immunodeficiency-lipodystrophy syndrome (OMIM:620005, 5/5)
- PTBP1 (polypyrimidine tract binding protein 1): STAD syndrome (OMIM:621495, 1/1)
- PUM1 (pumilio RNA binding family member 1): neurodevelopmental disorder with motor abnormalities, seizures, and facial dysmorphism (OMIM:620719, 1/1)
- PWAR1 (Prader Willi/Angelman region RNA 1): Prader-Willi syndrome (OMIM:176270)
- PWRN1 (Prader-Willi region non-protein coding RNA 1): Prader-Willi syndrome (OMIM:176270)
- RAD21 (RAD21 cohesin complex component): Cornelia de Lange syndrome (ORPHA:199, very frequent)
- RECQL4 (RecQ like helicase 4): Rothmund-Thomson syndrome type 2 (OMIM:268400, 12/12)
- RMRP (RNA component of mitochondrial RNA processing endoribonuclease): Cartilage-hair hypoplasia (ORPHA:175, occasional)
- RNF2 (ring finger protein 2): Luo-Schoch-Yamamoto syndrome (OMIM:619460, 1/2)
- RNU2-2 (RNA, U2 small nuclear 2): developmental and epileptic encephalopathy 119 (OMIM:621304, 1/1)
- ROR2 (ROR family WNT receptor 2): autosomal recessive Robinow syndrome (OMIM:268310)
- RTL1 (retrotransposon Gag like 1): Temple syndrome due to paternal 14q32.2 hypomethylation (ORPHA:254531, very frequent); Temple syndrome due to paternal 14q32.2 microdeletion (ORPHA:254525, very frequent); Temple syndrome due to maternal uniparental disomy of chromosome 14 (ORPHA:96184, very frequent)
- SATB1 (SATB homeobox 1): KOHLSCHUTTER-TONZ SYNDROME-LIKE (OMIM:619229, 2/25)
- SATB2 (SATB homeobox 2): SATB2-associated syndrome due to a chromosomal rearrangement (ORPHA:251028, occasional)
- SEMA5A (semaphorin 5A): Monosomy 5p syndrome (ORPHA:281, frequent)
- SIM1 (SIM bHLH transcription factor 1): SIM1-related Prader-Willi-like syndrome (ORPHA:398079, frequent)
- SIN3A (SIN3 transcription regulator family member A): 15q24 microdeletion syndrome (ORPHA:94065, occasional); chromosome 15q24 deletion syndrome (OMIM:613406, 2/12)
- SLC35C1 (solute carrier family 35 member C1): leukocyte adhesion deficiency type II (OMIM:266265, 2/2)
- SLC6A17 (solute carrier family 6 member 17): intellectual developmental disorder, autosomal recessive 48 (OMIM:616269, 3/5)
- SLCO2A1 (solute carrier organic anion transporter family member 2A1): Pachydermoperiostosis (ORPHA:2796, occasional)
- SMARCD1 (SWI/SNF related BAF chromatin remodeling complex subunit D1): Coffin-Siris syndrome 11 (OMIM:618779, 3/5)
- SMC1A (structural maintenance of chromosomes 1A): Cornelia de Lange syndrome 2 (OMIM:300590); developmental and epileptic encephalopathy, 85, with or without midline brain defects (OMIM:301044, 1/1); Atypical Rett syndrome (ORPHA:3095, frequent); 1 more
- SMC3 (structural maintenance of chromosomes 3): Cornelia de Lange syndrome 3 (OMIM:610759, 11/14); Cornelia de Lange syndrome (ORPHA:199, very frequent)
- SNAPIN (SNAP associated protein): neurodevelopmental disorder with structural brain abnormalities and craniofacial abnormalities (OMIM:621393, 1/1)
- SNHG14 (small nucleolar RNA host gene 14): Prader-Willi syndrome (OMIM:176270)
- SNORD115-1 (small nucleolar RNA, C/D box 115-1): Prader-Willi syndrome (OMIM:176270)
- SNORD116-1 (small nucleolar RNA, C/D box 116-1): Prader-Willi syndrome (OMIM:176270)
- SNRPN (small nuclear ribonucleoprotein polypeptide N): Prader-Willi syndrome due to paternal deletion of 15q11q13 type 2 (ORPHA:177904, frequent); Prader-Willi syndrome due to paternal deletion of 15q11q13 type 1 (ORPHA:177901, frequent); Prader-Willi syndrome due to imprinting mutation (ORPHA:177910, frequent); 2 more
- SON (SON DNA and RNA binding protein): ZTTK syndrome (OMIM:617140)
- SPECC1L (sperm antigen with calponin homology and coiled-coil domains 1 like): Teebi hypertelorism syndrome 1 (OMIM:145420, 11/12)
- TBC1D32 (TBC1 domain family member 32): Alsahan-Harris syndrome (OMIM:621307, 1/1)
- TBCE (tubulin folding cofactor E): Sanjad-Sakati syndrome (ORPHA:2323, very frequent); hypoparathyroidism-retardation-dysmorphism syndrome (OMIM:241410); autosomal recessive Kenny-Caffey syndrome (OMIM:244460); 1 more
- TCF4 (transcription factor 4): Pitt-Hopkins syndrome (ORPHA:2896, very frequent); Pitt-Hopkins syndrome (OMIM:610954, 4/4)
- TELO2 (telomere maintenance 2): TELO2-related intellectual disability-neurodevelopmental disorder (ORPHA:488642, occasional)
- TRPV4 (transient receptor potential cation channel subfamily V member 4): scapuloperoneal spinal muscular atrophy, autosomal dominant (OMIM:181405)
- TUBB3 (tubulin beta 3 class III): Cortical dysgenesis with pontocerebellar hypoplasia due to TUBB3 mutation (ORPHA:300570, occasional)
- USP7 (ubiquitin specific peptidase 7): Hao-Fountain syndrome due to 16p13.2 microdeletion (ORPHA:500055, occasional)
- USP9X (ubiquitin specific peptidase 9 X-linked): X-linked female restricted facial dysmorphism-short stature-choanal atresia-intellectual disability (ORPHA:480880, occasional); intellectual developmental disorder, X-linked 99, syndromic, female-restricted (OMIM:300968)
- WDR26 (WD repeat domain 26): Skraban-Deardorff syndrome (OMIM:617616, 1/9)
- WDR81 (WD repeat domain 81): cerebellar ataxia, impaired intellectual development, and dysequilibrium syndrome 2 (OMIM:610185)
- WNT5A (Wnt family member 5A): autosomal dominant Robinow syndrome 1 (OMIM:180700)
- WRN (WRN RecQ like helicase): Werner syndrome (ORPHA:902, frequent)
- XYLT1 (xylosyltransferase 1): Desbuquois syndrome (ORPHA:1425, frequent)
